# PROZ

Organism: Homo sapiens
Source: Enrichr library BioPlex 2017
Set type: proteins that physically interact with the named protein or belong to its complex
Resource: http://bioplex.hms.harvard.edu/

Genes (31):
EGFL7 ACOT9 HIGD1A SDF2L1 INTS6 ZNHIT6 MELK SENP1 DNAJB9 CDC6 SIK2 MAP2K7 ARVCF ATP23 TUBB8 FOXF2 IP6K3 SELENON N4BP2L2 HSPA5 KANK2 ETV3 OR52W1 GNL3L SIPA1L2
TUBA4A MLF1 RICTOR TUBB3 TYW3 FOXG1
